Organism: Rattus norvegicus
Source: Gene Ontology annotations
Aspect: biological process
Evidence codes: IEA electronic annotation; ISO sequence orthology; ISS sequence or structural similarity

Genes annotated directly (8):
- Atf4 (activating transcription factor 4): involved in, ISS; IEA; ISO
- Tal1 (TAL bHLH transcription factor 1, erythroid differentiation factor): acts upstream of or within, ISO | involved in, ISO
- Zfpm1 (zinc finger protein, multitype 1): involved in, IEA; ISO
- Kmt2a (lysine methyltransferase 2A): acts upstream of or within, ISO | involved in, IEA
- Kitlg (KIT ligand): involved in, IEA; ISO
- Flt3lg (Fms related receptor tyrosine kinase 3 ligand): involved in, IEA; ISO
- Kdr (kinase insert domain receptor): involved in, ISS; ISO
- Sh2b3 (SH2B adaptor protein 3): acts upstream of negative effect, ISO | acts upstream of or within, ISO

Genes annotated directly: acts upstream of or within, ISO (11):
- Ccdc134 (coiled-coil domain containing 134)
- Gata1 (GATA binding protein 1)
- Gata3 (GATA binding protein 3)
- Hif1a (hypoxia inducible factor 1 subunit alpha)
- Kat6a (lysine acetyltransferase 6A)
- Klf1 (KLF transcription factor 1)
- Lmo2 (LIM domain only 2)
- Med1 (mediator complex subunit 1)
- Pbx1 (PBX homeobox 1)
- Runx1 (RUNX family transcription factor 1)
- Tnrc6c (trinucleotide repeat containing adaptor 6C)

Genes annotated directly: involved in, ISO (5):
Bloc1s2, Kit, Tpo, Tgfbr2, Il3

Further genes annotated to more specific terms (6):
Cdan1, Hscb, Stk4, Vegfa, Stk3, Thoc5

GO term: embryonic hemopoiesis
The stages of blood cell formation that take place within the embryo.
Identifier: GO:0035162
Synonyms: embryonic haematopoiesis; embryonic haemopoiesis; embryonic hematopoiesis
Parent terms: is a hemopoiesis; is a embryonic organ development
Child terms with annotated genes: primitive hemopoiesis (8)
